Gene set: HCC827 Unclassified N4 30609389
Species: Homo sapiens
Database: Enrichr library SubCell BarCode
Set type: proteins located in a subcellular compartment
Resource: http://www.subcellbarcode.org/

Genes (14):
- ACTN4 (actinin alpha 4)
- ARL6IP4 (ARF like GTPase 6 interacting protein 4)
- PIAS4 (protein inhibitor of activated STAT 4)
- METTL23 (methyltransferase 23, arginine)
- SSB (small RNA binding exonuclease protection factor La)
- CNOT8 (CCR4-NOT transcription complex subunit 8)
- GTF2F1 (general transcription factor IIF subunit 1)
- ATXN1L (ataxin 1 like)
- FANCB (FA complementation group B)
- MNX1 (motor neuron and pancreas homeobox 1)
- TCF3 (transcription factor 3)
- TRIR (telomerase RNA component interacting RNase)
- ZMIZ1 (zinc finger MIZ-type containing 1)
- GTF2E1 (general transcription factor IIE subunit 1)
